Organism: Mus musculus
Source: miEAA, miRPathDB GO Biological process mature

microRNAs (19):
- mmu-miR-1224-5p
- mmu-miR-1960
- mmu-miR-1968-5p
- mmu-miR-291a-5p
- mmu-miR-291b-5p
- mmu-miR-3058-5p
- mmu-miR-3074-1-3p
- mmu-miR-3077-3p
- mmu-miR-328-3p
- mmu-miR-331-3p
- mmu-miR-335-5p
- mmu-miR-3475-3p
- mmu-miR-378a-3p
- mmu-miR-409-3p
- mmu-miR-486a-5p
- mmu-miR-486b-5p
- mmu-miR-493-3p
- mmu-miR-5133
- mmu-miR-673-3p

microRNA set: antigen processing and presentation of endogenous peptide antigen via MHC class I via ER pathway TAP-independent
